Gene list: PMC4259415-oncotarget-05-10198-s002.xlsx-Sheet1-PPAR Pathway PPARA
Species: Homo sapiens
Database: Enrichr library Rummagene transcription factors
Study: PMC4259415
Set type: gene sets mined from supplementary tables of open-access papers
Resource: https://rummagene.com/

Genes (221):
ADCY1, ADCY2, ADCY3, AKT1, ANGPTL6, AREG, BDNF, BMP1, BMP2, BMP3, BMP4, BMP5, BMP6, BMP7, BTC, CCN2, CGB1, CGB2, CGB3, CGB5, CGB7, CGB8, CLEC11A, CLEC14A, CREBBP,
CSH1, CSH2, CSHL1, CXCL12, DRC4, EGF, EGFR, EP300, FGF1, FGF10, FGF11, FGF12, FGF13, FGF14, FGF16, FGF17, FGF18, FGF19, FGF2, FGF20, FGF21, FGF22, FGF23, FGF4, FGF5,
FGF6, FGF7, FGF8, FGFR1, FGFR2, FGFR3, FGFR4, FLT1, FLT4, FYRD1, GAS1, GAS2, GAS6, GDF10, GDF15, GDF5, GDF9, GFER, GH1, GH2, GHRH, GLG1, GMFG, GNAS, GNRH1,
GPC6, GRB2, HBEGF, HDGF, HGF, HRAS, IGF1, IGF1R, IGF2, IGF2R, IL2, IL2RA, IL3, IL6, IL9, ITGA1, ITGA10, ITGA11, ITGA2, ITGA2B, ITGA3, ITGA4, ITGA5, ITGA6, ITGA7,
ITGA8, ITGA9, ITGAD, ITGAE, ITGAL, ITGAM, ITGAV, ITGAX, ITGB1, ITGB2, ITGB3, ITGB4, ITGB5, ITGB6, ITGB7, ITGB8, KDR, KIT, KITLG, KLF10, KRAS, LEFTY1, LEFTY2, LHB, LTA,
LTBP1, LTBP2, LTBP3, LTBP4, MAP2K1, MAP2K3, MAP2K6, MAP3K7, MAPK1, MAPK11, MAPK12, MAPK13, MAPK14, MAPK3, MDK, MET, MRAS, NCOA1, NGF, NGFR, NRAS, NRG1, NRG2, NRG3, NRG4,
NRP1, NRP2, NTF3, NTF4, NTRK1, NTRK2, NTRK3, NUDT6, OGFR, OGN, PDGFA, PDGFB, PDGFD, PDGFRA, PDGFRB, PGF, PIK3R1, PIK3R2, PIK3R3, PIK3R4, PLPP3, PPARA, PPARD, PPARG, PPARGC1A,
PPBP, PRKACA, PRKACB, PRKAR1A, PRKAR1B, PRKAR2A, PRKAR2B, PROK1, PSIP1, PTN, RAF1, RRAS, RRAS2, RXRA, RXRB, RXRG, SEMA3A, SEMA4B, SEMA4G, SEMA5A, SHC1, SHC2, SHC3, SOS1, SOS2,
SPON1, TGFA, TGFB1, TGFB2, TGFB3, TGFBR1, TGFBR3, THPO, TIMP1, TIMP2, TIMP3, TIMP4, TNF, TNFRSF1A, TNFRSF1B, TYMP, UTS2, VEGFA, VEGFB, VEGFC, VEGFD
